Organism: Homo sapiens
Source: Enrichr library Rare Diseases AutoRIF ARCHS4 Predictions
Set type: genes associated with a disease
Resource: https://amp.pharm.mssm.edu/geneshot/

Genes (200):
NFE2L1, CTIF, GPAM, POR, STBD1, GPD1, TBC1D9B, SORBS1, MINK1, ACSM5, RRBP1, EPAS1, APOH, C1orf115, FOXO4, INPP5J, H6PD, GPX3, PPP1R1A, CPB2, TSPAN9, CYP2C9, C6, LRP5, INF2,
EPHX1, FAM168A, ILRUN, PI4KA, GABARAPL1, AGAP3, RAPGEF3, RBP4, SGSM2, ARHGEF11, HPN, BCL2L2, CLSTN3, PDE4DIP, AHCYL1, PNPLA2, ATRN, LYNX1, SORT1, SLC22A7, THRA, GRINA, ATN1, DGAT2, GPT,
APOC4-APOC2, ADH1B, BOK, SLC38A3, ALDH4A1, CERS2, COL9A3, C3, SIK2, ASPNAT, DCAF8, FOXE1, SELENOP, RAB5B, LSS, SCD, VPS13D, PKD1, HECTD4, DYNLL2, ZBTB47, SLC2A2, ARHGEF10L, ZC3H7B, ARHGEF12,
KIF13A, C4B, TOM1L2, PLG, ACO1, ITIH1, PDXK, C14orf180, AGPAT3, TEF, CMTM4, GLUD1, MAP4, TMEM63B, AOC3, CDC42BPB, SEMA3G, SBF1, NUCB1, PCYT2, ALDH3A2, CLPTM1, SEC16B, OGDH, HTT,
DIO1, ACACB, ITPK1, PON1, MRAS, ADCY6, PLEKHM2, CFB, SCARB2, FGL1, SERPINF1, C4BPA, DUSP3, TMT1A, CYP2D6, NDRG2, AMBP, SLC7A2, ZSWIM8, OGDHL, SYT7, NFIC, NUMA1, MLXIPL, TSHR,
LDHD, HSD17B6, ACAP3, DPYS, TOLLIP, FBXO31, MAOA, MAT1A, MEGF8, YWHAG, AGT, EPB41L1, MAPRE3, ALDH1L1, SERPINA4, SERPINC1, HDLBP, SPTBN1, CRAT, COBL, GJB1, ALDH2, PGM1, SNTA1, FZD4,
CRY2, AQP7, ORM2, SPTAN1, PAH, SYNPO, TSKU, HGD, MYO18A, MST1, RAP1GAP, MFN2, TF, TNS2, CAMTA2, ACSS2, C4A, HIPK2, TNS1, KNG1, MTARC2, ATP9A, MAOB, CTSF, ORMDL3,
CTD-2182N23.1, PTPRM, HPR, TAOK2, WFS1, VTN, ARHGAP35, TPCN1, ATP2A2, CEP170B, MTSS2, SLC25A23, DNAJB2, TP53INP2, DAB2IP, ACO2, TJP2, ABCA2, PC, RETSAT, ACADVL, PROC, ADIPOR2, AGXT, KIF1C

Gene list: Generalized resistance to thyroid hormone
